Structure: ansiform lobule
Species: Mus musculus
Database: Alliance of Genome Resources curated wild-type expression
Identifier: EMAPA:37397
Parent terms: is a cerebellum hemisphere lobule
Child terms with annotated genes: ansiform lobule crus I (1); ansiform lobule crus II (3)
Aspect: anatomical structure

Genes expressed here (2):
- Acp2 (acid phosphatase 2, lysosomal): (TS28, immunohistochemistry) PMID:23780826
- Aldoc (aldolase C, fructose-bisphosphate): (TS28, immunohistochemistry) PMID:23780826

Further genes annotated to more specific terms (1):
- Pcdh10 (protocadherin 10)
